CS
Homo sapiens, Enrichr library Pfam Domains 2019

Set type: genes whose proteins contain a domain or belong to a family
Resource: https://pfam.xfam.org/

Genes (12):
PTGES3 NUDCD3 SUGT1 CACYBP CYB5R4 CHORDC1 ITGB1BP2 DNAAF4 NUDCD1 NUDC NUDCD2 USP19
